Organism: Bos taurus
Source: Gene Ontology annotations
Aspect: molecular function
Evidence codes: IEA electronic annotation; ISS sequence or structural similarity

Genes annotated directly (1):
- AGO2 (argonaute RISC catalytic component 2): enables, IEA; ISS

GO term: endoribonuclease activity, cleaving siRNA-paired mRNA
Catalysis of the endonucleolytic cleavage of the mRNA in a double-stranded RNA molecule formed by the base pairing of an mRNA with an siRNA, yielding 5'-phosphomonoesters.
Identifier: GO:0070551
Parent terms: is a RNA endonuclease activity producing 5'-phosphomonoesters, hydrolytic mechanism
